Organism: Homo sapiens
Source: miEAA, miRPathDB GO Cellular component mature

microRNAs (1):
- hsa-miR-451a

microRNA set: tertiary granule
